sphingomyelin phosphodiesterase activator activity
Sus scrofa, Gene Ontology annotations

Binds to and increases the activity of the enzyme sphingomyelin phosphodiesterase.

Identifier: GO:0016230
Synonyms: neutral sphingomyelinase activator
Parent terms: is a lipase activator activity
Aspect: molecular function
Evidence codes: IBA biological aspect of ancestor; IEA electronic annotation

Genes annotated directly (2):
- NSMAF (neutral sphingomyelinase activation associated factor): enables, IBA
- STX4 (syntaxin 4): enables, IEA
